Gene set: IST-MES1
Species: Homo sapiens
Database: Harmonizome dataset COSMIC Cell Line Gene CNV Profiles
Description: disease: mesothelioma (Cell Line Ontology, CLO_0006972)
Set type: cell line
Association: gene-cell line associations by copy number variation of gene across cell lines
Measurement: copy number variation by microarray

Low copy number (27):
- TENT5A (terminal nucleotidyltransferase 5A)
- DLGAP1 (DLG associated protein 1)
- MYOM1 (myomesin 1)
- DLGAP1-AS5 (DLGAP1 antisense RNA 5)
- LINC00667 (long independently transcribed non-coding RNA 667)
- L3MBTL4 (L3MBTL histone methyl-lysine binding protein 4)
- ZBTB14 (zinc finger and BTB domain containing 14)
- MIR4317 (microRNA 4317)
- AKAIN1 (A-kinase anchor inhibitor 1)
- EPB41L3 (erythrocyte membrane protein band 4.1 like 3)
- MAPK1 (mitogen-activated protein kinase 1)
- LOC727896
- LPIN2 (lipin 2)
- PPM1F (protein phosphatase, Mg2+/Mn2+ dependent 1F)
- TOP3B (DNA topoisomerase III beta)
- GRM5 (glutamate metabotropic receptor 5)
- SNORD112 (small nucleolar RNA, C/D box 112)
- KCNV2 (potassium voltage-gated channel modifier subfamily V member 2)
- PUM3 (pumilio RNA binding family member 3)
- VLDLR (very low density lipoprotein receptor)
- SMARCA2 (SWI/SNF related BAF chromatin remodeling complex subunit ATPase 2)
- VPREB1 (V-set pre-B cell surrogate light chain 1)
- RFX3 (regulatory factor X3)
- SNORA30 (small nucleolar RNA, H/ACA box 30)
- FOCAD (focadhesin)
- BTNL3 (butyrophilin like 3)
- IFNE (interferon epsilon)
